Organism: Homo sapiens
Source: Human Phenotype Ontology gene annotations

Genes with this phenotype in their diseases (5):
- ERCC6 (ERCC excision repair 6, chromatin remodeling factor): Cockayne syndrome type 2 (OMIM:133540)
- ERCC8 (ERCC excision repair 8, CSA ubiquitin ligase complex subunit): Cockayne syndrome type 1 (OMIM:216400)
- MARK2 (microtubule affinity regulating kinase 2): autosomal dominant intellectual developmental disorder 76 (OMIM:621285, 1/13)
- NALCN (sodium leak channel, non-selective): Congenital limbs-face contractures-hypotonia-developmental delay syndrome (ORPHA:562528, very rare); hypotonia, infantile, with psychomotor retardation and characteristic facies 1 (OMIM:615419)
- RECQL4 (RecQ like helicase 4): Rothmund-Thomson syndrome type 2 (ORPHA:221016, occasional); RAPADILINO syndrome (ORPHA:3021, frequent); rapadilino syndrome (OMIM:266280)

Phenotype: Slender nose
Identifier: HP:0000417
Parent terms: is a Abnormal nasal morphology
